GO term: 5'-3' DNA helicase activity
Species: Escherichia coli K-12
Database: Gene Ontology annotations
Description: Unwinding a DNA helix in the 5' to 3' direction, driven by ATP hydrolysis.
Identifier: GO:0043139
Synonyms: 5' to 3' DNA helicase activity; ATP-dependent 5' to 3' DNA helicase activity; ATP-dependent 5'-3' DNA helicase activity
Parent terms: is a DNA helicase activity
Aspect: molecular function
Evidence codes: EXP inferred from experiment; IBA biological aspect of ancestor; IDA direct assay; IEA electronic annotation

Genes annotated directly (4):
- dinG (ATP-dependent DNA helicase DinG): enables, IDA PMID:12748189; EXP PMID:17416902; EXP PMID:25059658; EXP PMID:30520735; 1 more
- dnaB (replicative DNA helicase): enables, IDA PMID:3007474; EXP PMID:7532169; IEA; IBA
- recD (exodeoxyribonuclease V subunit RecD): enables, EXP PMID:12815437; EXP PMID:12815438; IEA; IBA
- yoaA (ATP-dependent DNA helicase YoaA): enables, IDA PMID:36509145; IEA
